Phenotype: abnormal development of craniofacial region
Species: Xenopus laevis
Database: Xenbase phenotype annotations
Description: An abnormal development of the craniofacial region.
Identifier: XPO:0132448

Genes whose perturbation gives this phenotype (2):
- hes4.L (hes family bHLH transcription factor 4 L homeolog): morpholino injection PMID:25997789
- hes4.S (hes family bHLH transcription factor 4 S homeolog): morpholino injection PMID:25997789
